GO term: oxidoreductase activity, acting on a sulfur group of donors, NAD(P) as acceptor
Species: Rattus norvegicus
Database: Gene Ontology annotations
Description: Catalysis of an oxidation-reduction (redox) reaction in which a sulfur-containing group acts as a hydrogen or electron donor and reduces NAD or NADP.
Identifier: GO:0016668
Synonyms: oxidoreductase activity, acting on NADH or NADPH, disulfide as acceptor; oxidoreductase activity, acting on NADH or NADPH, disulphide as acceptor; oxidoreductase activity, acting on sulphur group of donors, NAD or NADP as acceptor
Parent terms: is a oxidoreductase activity, acting on a sulfur group of donors
Child terms with annotated genes: dihydrolipoyl dehydrogenase (NADH) activity (1); glutathione-disulfide reductase (NADPH) activity (1); protein-disulfide reductase [NAD(P)H] activity (9)
Aspect: molecular function
Evidence codes: IEA electronic annotation

Genes annotated directly: enables, IEA (4):
Dld, Txnrd3, Txnrd2, Txnrd1

Further genes annotated to more specific terms (7):
Gsr, Nxn, Pgk1, Selenot, Txn1, Txndc17, Txndc2
